# positive regulation of proteolysis

Organism: Xenopus tropicalis
Source: Gene Ontology annotations
Aspect: biological process
Evidence codes: IBA biological aspect of ancestor

Any process that activates or increases the frequency, rate or extent of the hydrolysis of a peptide bond or bonds within a protein.

Genes annotated directly (1):
- stub1 (STIP1 homology and U-box containing protein 1, E3 ubiquitin protein ligase): involved in, IBA

Further genes annotated to more specific terms (2):
anxa2, plgrkt

Identifier: GO:0045862
Synonyms: positive regulation of peptidolysis; up regulation of proteolysis; up-regulation of proteolysis; upregulation of proteolysis
Parent terms: is a regulation of proteolysis; is a positive regulation of protein metabolic process
Regulates: positively regulates proteolysis
Child terms with annotated genes: positive regulation of protein processing (2)
